Organism: Danio rerio
Source: Gene Ontology annotations
Aspect: biological process
Evidence codes: ISS sequence or structural similarity

Genes annotated directly (1):
- rgn (regucalcin): involved in, ISS

GO term: L-ascorbic acid biosynthetic process
The chemical reactions and pathways resulting in the formation of L-ascorbic acid; L-ascorbic acid ionizes to give L-ascorbate, (2R)-2-[(1S)-1,2-dihydroxyethyl]-4-hydroxy-5-oxo-2,5-dihydrofuran-3-olate, which is required as a cofactor in the oxidation of prolyl residues to hydroxyprolyl, and other reactions.
Identifier: GO:0019853
Synonyms: ascorbate biosynthesis; ascorbate biosynthetic process; L-ascorbic acid anabolism; L-ascorbic acid biosynthesis; L-ascorbic acid formation; L-ascorbic acid synthesis
Parent terms: is a L-ascorbic acid metabolic process; is a water-soluble vitamin biosynthetic process; is a monosaccharide biosynthetic process; is a carboxylic acid biosynthetic process; is a lactone biosynthetic process
